# GBX2 (gastrulation brain homeobox 2)

Organism: Homo sapiens
Source: ChEA3 tissue library, liver
Content: genes co-expressed with the factor in samples of this tissue

Co-expressed genes (300):
DMRTA2, TCOF1, GPR156, FOXM1, HOXC13, FOXL2, SLC7A5, GRIN2D, AVPR2, HCN2, KCNJ12, MGAT5B, JPH3, KRT81, CDK5R2, BASP1, YBX1, RRP1B, RP11-546B8.6, NUP188, CBX2, SHISAL1, TLX3, NONO, IGFL1P1,
FOXE1, L1CAM, CDKN2A, CAD, MYPN, SIX2, LHX5, CITED1, AE000658.25, RP11-428O23.1, CALHM3, LMO1, HOXC5, NSUN2, HOXC9, RIMS4, CDC6, MYO10, LRP8, DPY19L2P5, TKT, ZMYND19, NCOR2, NEUROG2, LRFN4,
CCT5, PRPF8, TMEM250, CIZ1, TRIP13, RABL6, LY6K, PKN3, PSMC3IP, KRT9, NELFB, GCN1, KIAA1549, HNRNPAB, DDX23, SH3GL2, MNX1, ARHGAP39, RP11-350O14.18, SMIM45, SPINK6, GATA2, RAD21, ADCY3, PGAM5,
RAD51L3-RFFL, CHAF1A, HOXC11, FBXL16, DLX4, STIP1, UHRF1, NPY4R2, TEX36, PRRC2B, CYCSP6, RP11-666O2.4, CRYBA2, FLNA, EIF1P4, QSOX2, LARP1, AC024162.2, PHF19, RPL8, SNRNP200, NOP2, DHX37, NMNAT2, HR,
MCIDAS, PRSS21, IRAK1, PLCD3, GABRQ, USP5, FOXL2NB, SET, NCAPD2, ENTR1, CHRNA9, SF3A1, NPY4R, LLNLR-271C9.1, TEAD4, EFTUD2, PTBP1, PWP2, LAS1L, SENP3, PODXL2, ANKRD13B, DLX1, DLX3, RP11-810P12.1,
HOXC10, PFAS, NACC1, PPM1G, CDC25B, MYBL2, EXOSC2, BRPF1, INCENP, HOXC6, TSSK5P, COL6A4P1, BEGAIN, BCAR3, C5orf34, HUWE1, MCM2, STXBP1, NUP210, CCDC77, WBP11, CHRM4, PITX1, KMT5AP1, EIF5A,
TWNK, NDOR1, RP11-31H15.2, PAX4, AKR1B1, CEP55, KIF18B, RSPH4A, DCAF13P2, LMNB2, FIBCD1, MYBBP1A, CCDC166, SEC16A, KIAA0319, ANKRD63, TSR1, GEMIN4, PPP1R26, GPRIN1, MPP2, LDHB, RHOV, SLC6A7, HCFC1,
TRABD2A, HASPIN, ELF4, CLSPN, CTD-2571E19.3, AC073415.2, AMTN, POLR2A, DYNC1H1, AP000705.6, CTD-2161E19.1, EIF3B, DDX54, ABL1, PRDM12, MAML1, RCC2, CAMSAP1, WDR4, DHX30, PELP1, PDXK, ALPP, KIF7, ASF1B,
SPINDOC, TRAF2, TRIM28, CCT7, PDGFRB, RP11-718M20.5, FLYWCH2, DBF4B, RRP1, GTSE1, KRT7, HNRNPM, FTSJ1, NPTX1, PRRC2A, PRPF19, MCM3, HPCAL1, RP1-290F12.3, ISL2, TOR4A, RP11-849F2.7, KHSRP, PIK3C2B, PKM,
CLPTM1L, CDCA4, ULK1, GLP2R, CDK16, ICE1, SLC38A1, NME2, RP11-241M13.2, DYNC2I2, MYO1E, SIM2, GNG13, CHAF1B, RAB35, AK4P3, SNAPC4, ASPNAT, NCAPG2, RP1-85D24.1, TRIM16L, ADRM1, ECEL1P3, RPL35, SLC12A3,
NOC2L, BARHL1, PLEC, TRAIP, EIF4G1, GDF1, DHX33, DPYSL5, ALYREF, PRKX, FANCA, CEACAMP11, SMC1A, GSG1L2, ALPG, TONSL, SBK3, UGT1A7, TROAP, FEN1, RIBC2, FNDC10, LONP1, NUP205, ATAD3A,
KPNB1, HROB, COX4I1P2, OXCT1, RNASEH2A, RECQL4, C8orf33, RFWD3, FOXO6, JADE2, CHD3, GTF3C4, SNRPCP1, FSCN1, PSAP, DNMT1, HOXA11, PSMD3, CDC25A, FAM81A, RP11-12A20.4, TIMELESS, PFN1, TLE2, EEF1A2
